# Fanconi anemia ORPHA:84

Organism: Homo sapiens
Source: Enrichr library Orphanet Augmented 2021
Set type: genes associated with a disease
Resource: http://www.orphadata.org/

Genes (116):
- ARHGAP11A (Rho GTPase activating protein 11A)
- ASPM (assembly factor for spindle microtubules)
- ATAD2 (ATPase family AAA domain containing 2)
- AUNIP (aurora kinase A and ninein interacting protein)
- AURKA (aurora kinase A)
- BLM (BLM RecQ like helicase)
- BRCA1 (BRCA1 DNA repair associated)
- BRCA2 (BRCA2 DNA repair associated)
- BRIP1 (BRCA1 interacting DNA helicase 1)
- BUB1 (BUB1 mitotic checkpoint serine/threonine kinase)
- BUB1B (BUB1 mitotic checkpoint serine/threonine kinase B)
- C5orf34 (chromosome 5 open reading frame 34)
- CCNA2 (cyclin A2)
- CCNB2 (cyclin B2)
- CCNF (cyclin F)
- CDC45 (cell division cycle 45)
- CDC6 (cell division cycle 6)
- CDCA2 (cell division cycle associated 2)
- CDCA8 (cell division cycle associated 8)
- CENPE (centromere protein E)
- CENPF (centromere protein F)
- CENPH (centromere protein H)
- CENPI (centromere protein I)
- CHEK1 (checkpoint kinase 1)
- CIP2A (cellular inhibitor of PP2A)
- CKAP2L (cytoskeleton associated protein 2L)
- CLSPN (claspin)
- DBF4 (DBF4-CDC7 kinase regulatory subunit)
- DDIAS (DNA damage induced apoptosis suppressor)
- DEPDC1B (DEP domain containing 1B)
- DLGAP5 (DLG associated protein 5)
- DNA2 (DNA replication helicase/nuclease 2)
- DTL (denticleless E3 ubiquitin protein ligase adapter)
- EME1 (essential meiotic structure-specific endonuclease 1)
- ERCC4 (ERCC excision repair 4, endonuclease catalytic subunit)
- ERCC6L (ERCC excision repair 6 like DNA helicase)
- ESCO2 (establishment of sister chromatid cohesion N-acetyltransferase 2)
- EXO1 (exonuclease 1)
- FANCA (FA complementation group A)
- FANCB (FA complementation group B)
- FANCC (FA complementation group C)
- FANCD2 (FA complementation group D2)
- FANCE (FA complementation group E)
- FANCF (FA complementation group F)
- FANCG (FA complementation group G)
- FANCI (FA complementation group I)
- FANCL (FA complementation group L)
- FANCM (FA complementation group M)
- FBXO5 (F-box protein 5)
- GINS1 (GINS complex subunit 1)
- GINS2 (GINS complex subunit 2)
- GINS4 (GINS complex subunit 4)
- GTSE1 (G2 and S-phase expressed 1)
- HASPIN (histone H3 associated protein kinase)
- HELLS (helicase, lymphoid specific)
- HJURP (Holliday junction recognition protein)
- HMMR (hyaluronan mediated motility receptor)
- KIF11 (kinesin family member 11)
- KIF14 (kinesin family member 14)
- KIF15 (kinesin family member 15)
- KIF18A (kinesin family member 18A)
- KIF23 (kinesin family member 23)
- KIF2C (kinesin family member 2C)
- KNL1 (kinetochore scaffold 1)
- KNTC1 (kinetochore associated 1)
- MAD2L1 (mitotic arrest deficient 2 like 1)
- MAD2L2 (mitotic arrest deficient 2 like 2)
- MCM10 (minichromosome maintenance 10 replication initiation factor)
- MCM4 (minichromosome maintenance complex component 4)
- MELK (maternal embryonic leucine zipper kinase)
- MND1 (meiotic nuclear divisions 1)
- NCAPG (non-SMC condensin I complex subunit G)
- NCAPG2 (non-SMC condensin II complex subunit G2)
- NCAPH (non-SMC condensin I complex subunit H)
- NDC80 (NDC80 kinetochore complex component)
- NEK2 (NIMA related kinase 2)
- NUF2 (NUF2 component of NDC80 kinetochore complex)
- NUSAP1 (nucleolar and spindle associated protein 1)
- ORC1 (origin recognition complex subunit 1)
- PALB2 (partner and localizer of BRCA2)
- PARPBP (PARP1 binding protein)
- PLK4 (polo like kinase 4)
- POLE2 (DNA polymerase epsilon 2, accessory subunit)
- POLQ (DNA polymerase theta)
- PRC1 (protein regulator of cytokinesis 1)
- PRR11 (proline rich 11)
- RACGAP1 (Rac GTPase activating protein 1)
- RAD51 (RAD51 recombinase)
- RAD51AP1 (RAD51 associated protein 1)
- RAD51C (RAD51 paralog C)
- RAD54L (RAD54 like)
- RFC3 (replication factor C subunit 3)
- RFC4 (replication factor C subunit 4)
- RFC5 (replication factor C subunit 5)
- RFWD3 (ring finger and WD repeat domain 3)
- RRM2 (ribonucleotide reductase regulatory subunit M2)
- SGO1 (shugoshin 1)
- SGO2 (shugoshin 2)
- SHCBP1 (SHC binding and spindle associated 1)
- SKA3 (spindle and kinetochore associated complex subunit 3)
- SLX4 (SLX4 structure-specific endonuclease subunit)
- SMC4 (structural maintenance of chromosomes 4)
- STIL (STIL centriolar assembly protein)
- SUV39H2 (SUV39H2 histone lysine methyltransferase)
- TICRR (TOPBP1 interacting checkpoint and replication regulator)
- TOP2A (DNA topoisomerase II alpha)
- TPX2 (TPX2 microtubule nucleation factor)
- TROAP (trophinin associated protein)
- TTF2 (transcription termination factor 2)
- TTK (TTK protein kinase)
- UBE2T (ubiquitin conjugating enzyme E2 T)
- UHRF1 (ubiquitin like with PHD and ring finger domains 1)
- WDHD1 (WD repeat and HMG-box DNA binding protein 1)
- WDR76 (WD repeat domain 76)
- XRCC2 (X-ray repair cross complementing 2)
- ZWILCH (zwilch kinetochore protein)
